phosphatidylinositol metabolic process
Candida parapsilosis CDC317, Gene Ontology annotations

The chemical reactions and pathways involving phosphatidylinositol, any glycophospholipid in which a sn-glycerol 3-phosphate residue is esterified to the 1-hydroxyl group of 1D-myo-inositol.

Identifier: GO:0046488
Synonyms: phosphatidylinositol metabolism; phosphoinositide metabolic process; phosphoinositide metabolism; PtdIns metabolic process; PtdIns metabolism
Parent terms: is a glycerophospholipid metabolic process
Aspect: biological process
Evidence codes: IEA electronic annotation

Genes annotated directly: acts upstream of or within, IEA (4):
CPAR2_703270, FAB1, MSS4, PLD1
